# Aplasia/Hypoplasia of the distal phalanx of the 5th finger

Organism: Homo sapiens
Source: DisGeNET, all sources
Class: Anatomical Abnormality

Score 0.1 to 0.3 (10):
- DPF2 (double PHD fingers 2)
- SMARCA4 (SWI/SNF related BAF chromatin remodeling complex subunit ATPase 4)
- SMARCB1 (SWI/SNF related BAF chromatin remodeling complex subunit B1)
- SMARCC2 (SWI/SNF related BAF chromatin remodeling complex subunit C2)
- SMARCE1 (SWI/SNF related BAF chromatin remodeling complex subunit E1)
- SOX4 (SRY-box transcription factor 4)
- SOX11 (SRY-box transcription factor 11)
- ARID1A (AT-rich interaction domain 1A)
- ARID1B (AT-rich interaction domain 1B)
- ARID2 (AT-rich interaction domain 2)

UMLS: C4024507
